Phenotype: resistance to chemicals: decreased (benzyl alcohol)
Species: Saccharomyces cerevisiae S288C
Database: Saccharomyces Genome Database phenotype annotations
Parent terms: is a resistance to chemicals: decreased

Genes whose perturbation gives this phenotype (4):
- APQ12 (Apq12p): null, classical genetics, elevated temperature (37°C) PMID:20016074
- BRL1 (Brl1p): conditional, classical genetics, permissive temperature (30°C), similar results with brl1-2 PMID:26432634
- BRR6 (Brr6p): conditional, classical genetics, permissive temperature (30°C), growth inhibited at all temperatures tested PMID:20016074; conditional, classical genetics, permissive temperature (30°C) PMID:26432634
- EUC1 (Euc1p): overexpression, classical genetics, growth absent at 0.2% benzyl alcohol PMID:31015336
